MP:0004805 absent oocytes
Mus musculus, Enrichr library MGI Mammalian Phenotype 2017

Set type: genes associated with a phenotype

Genes (18):
- Prdm1 (PR domain containing 1, with ZNF domain)
- Terb1 (telomere repeat binding bouquet formation protein 1)
- Dmc1 (DNA meiotic recombinase 1)
- Stra8 (stimulated by retinoic acid gene 8)
- Bcl2 (B cell leukemia/lymphoma 2)
- Trim37 (tripartite motif-containing 37)
- Atr (ataxia telangiectasia and Rad3 related)
- Kit (Kit proto-oncogene receptor tyrosine kinase)
- Cdk2 (cyclin dependent kinase 2)
- Nobox (NOBOX oogenesis homeobox)
- Nbn (nibrin)
- Fshr (follicle stimulating hormone receptor)
- Rad21l (RAD21-like (S. pombe))
- Sun1 (Sad1 and UNC84 domain containing 1)
- Rec8 (REC8 meiotic recombination protein)
- Meiob (meiosis specific with OB domains)
- Msh5 (mutS homolog 5)
- Stag3 (STAG3 cohesin complex component)
